Organism: Homo sapiens
Source: Enrichr library PanglaoDB Augmented 2021
Set type: marker genes of a cell type
Resource: https://panglaodb.se/

Genes (133):
PAK3, JAM3, PTPRN, GRIA2, HFM1, CSRNP3, MEST, MAB21L1, PDGFRA, POMC, IGSF1, ANGPT1, HEPACAM2, RAX, NDNF, PCSK2, SGIP1, RCN3, CELF4, CNGA3, ASXL3, SST, PTPRD, PABPC5, CELF3,
SGCD, CDH11, NRXN1, FGF14, PCSK1, SCG2, NKTR, RAB3C, FGF10, PITX2, SEMA6D, NEFM, MAGI2, SLC17A6, FGF7, TRPM3, GH1, LRCH2, FRZB, ADCYAP1, AMPH, CNTN4, CACNA1C, CHGB, FSHB,
CHGA, ASTN1, RUNX1T1, PRL, GAD2, COL11A1, PENK, NTM, AGA, PRKG1, NOVA1, CACNA2D1, TMEM130, PITX1, OPCML, ROBO2, NREP, PLPPR4, PDZRN4, UNC5D, ZNF423, FAM13C, ADGRB3, CADM2, PCDH18,
GNRHR, RBFOX1, SEZ6L2, ZNF385D, TSHB, RSPO2, KCNT2, STMN2, C11orf87, CPEB4, NKX2-1, SIX6, PDZRN3, RNF150, MAP6, HEPH, TCEAL5, PAX7, THY1, GNB3, ST8SIA3, GRIA3, FYRD1, SULF1, GJD2,
RAB27A, GAP43, TCEAL7, CADPS, MAP1A, ZNF536, NFASC, COL1A2, MAGEL2, GRIA4, SNAP91, CLVS2, MAPK10, SYT4, GRIA1, TRO, TMEM196, INTS6L, COL14A1, ASB4, OLFM3, KCTD16, FMN2, LHB, LSAMP,
SCN3A, CFC1, DUSP26, NUCB2, POU1F1, TMEM35A, GMPPA, RIMBP2

Gene set: Anterior Pituitary Gland Cells
